methylglyoxal biosynthetic process
Danio rerio, Gene Ontology annotations

The chemical reactions and pathways resulting in the formation of methylglyoxal, CH3-CO-CHO, the aldehyde of pyruvic acid.

Identifier: GO:0019242
Synonyms: methylglyoxal anabolism; methylglyoxal biosynthesis; methylglyoxal formation; methylglyoxal synthesis
Parent terms: is a methylglyoxal metabolic process; is a ketone biosynthetic process; is a aldehyde biosynthetic process
Aspect: biological process
Evidence codes: ISS sequence or structural similarity

Genes annotated directly (2):
- tpi1b (triosephosphate isomerase 1b): involved in, ISS
- tpi1a (triosephosphate isomerase 1a): involved in, ISS
